Organism: Homo sapiens
Source: Harmonizome dataset DISEASES Text-mining Gene-Disease Association Evidence Scores
Set type: disease
Association: gene-disease associations from automated text-mining of biomedical literature
Measurement: association by text-mining

Genes (20):
- NXN (nucleoredoxin)
- SYN3 (synapsin III)
- PAF1 (PAF1 component of Paf1/RNA polymerase II complex)
- IGLL5 (immunoglobulin lambda like polypeptide 5)
- PPARGC1B (PPARG coactivator 1 beta)
- CR2 (complement C3d receptor 2)
- DAP (death associated protein)
- GYPC (glycophorin C (Gerbich blood group))
- HSF4 (heat shock transcription factor 4)
- B4GALT5 (beta-1,4-galactosyltransferase 5)
- MBP (myelin basic protein)
- TYMP (thymidine phosphorylase)
- TNC (tenascin C)
- CDKN2A (cyclin dependent kinase inhibitor 2A)
- CD34 (CD34 molecule)
- KRT7 (keratin 7)
- CD79A (CD79a molecule)
- ELANE (elastase, neutrophil expressed)
- PGR (progesterone receptor)
- DECR1 (2,4-dienoyl-CoA reductase 1)

Gene list: vulvar disease
